L-aspartate N-acetyltransferase activity
Bos taurus, Gene Ontology annotations

Catalysis of the reaction: L-aspartate + acetyl-CoA = N-acetyl-L-aspartate + CoA + H+.

Identifier: GO:0017188
Synonyms: acetyl-CoA:L-aspartate N-acetyltransferase activity; aspartate N-acetyltransferase activity
Parent terms: is a L-amino-acid N-acetyltransferase activity
Aspect: molecular function
Evidence codes: IEA electronic annotation

Genes annotated directly (1):
- ASPNAT (aspartate N-acetyltransferase): enables, IEA
